HEC-251
Homo sapiens, Enrichr library DepMap WG CRISPR Screens Broad CellLines 2019

Set type: genes whose CRISPR knockout reduces the fitness of a cancer cell line
Resource: https://depmap.org/

Genes (401):
ACD ACOT12 ACTG1 ACTR3 ADAM11 ADAR ADAT3 ADNP AGO1 ANKRD11 ANKS6 APC ARHGAP9 ARHGEF7 ARID3A ARIH2 ARMC5 ARPC2 ARSK ASB16 ASF1B ASH1L ASH2L ASPM ATG2A
ATP5PB ATXN10 BACC1 BAG2 BCAN BCL2L2 BDH2 BET1 BPIFB3 BRD2 BTAF1 BTF3 C2orf69 C3orf38 C4A C8orf33 CAMLG CASC3 CATSPER3 CCDC12 CCDC142 CCDC144A CCDC144NL CCL16 CCNE1
CD2BP2 CDC25A CDH5 CEP68 CFAP97D1 CHADL CHD8 CHLSN CHRNA5 CIRSR CKS1B CLUH CNIH1 COA5 COX18 COX7A2 CPEB1 CSDE1 CSH2 CTBP2 CTDNEP1 CTSO CTU1 CWC25 CXCL1
CYB5R4 CYBRD1 DCDC2B DDA1 DDX19B DERL2 DFFB DGCR6L DGCR8 DHX38 DIDO1 DLD DLST DMRTA2 DNAJA1 DNAJB12 DNM1 DNM3 DNMT1 DTD2 DTX2 E2F3 EFR3A EPC2 ESCO2
ETV3 EXOC2 EXOC3L1 EXTL1 FAM193B FAM219A FAM229A FAM86C1P FANCM FBXW7 FCN2 FDX1 FEM1A FKBP8 FLII FRAT2 FTH1 FUBP1 GATA3 GEMIN2 GGNBP2 GJB4 GLMP GLRX3 GNAQ
GNG3 GNPNAT1 GOLGA6B GOLGA6L10 GOLGA6L6 GOLGA8N GOLGA8R GON4L GP1BB GPHRA GPR62 GPX2 GTF2F1 GUCA2A H2AC18 H2AC7 H2BC15 H2BC18 H2BC21 H2BC3 H3-3B H3C1 H3C3 HAP1 HAPLN2
HCFC1R1 HCN2 HCRTR1 HDAC4 HES7 HHEX HNF1B HNRNPA1 HNRNPH3 HNRNPUL2 HSD17B4 IFT140 INA INAFM1 INO80B INS INTS12 IQCF1 IQCH ITGA3 ITPKA JMY JUN KCNG1 KCTD10
KHDC4 KIDINS220 KIF20A KIF20B KLHDC8A KMT2A KMT2B KPNA6 KRT17 KRTAP15-1 KRTAP2-4 KRTAP5-9 KRTAP9-4 KRTDAP LCN10 LENG1 LEO1 LIN54 LINC02875 LRP1 LRRC37A LRRC3C LRRC41 LRRC75A LSM10
LSM14A LTB4R2 LTBP3 MAEA MAP1LC3B MAP2K7 MAPK15 MARCHF9 MAZ MBTD1 MCRS1 MCTP1 MDC1 MEAF6 MED27 MEIS3 MEX3A MICB MIDN MMP17 MMP25 MPHOSPH8 MRPL22 MRPS30 MSH2
MSL1 MTMR3 MTRNR2L1 MXRA7 MYCBP NAA40 NBN NCOA4 NDUFA5 NDUFB7 NDUFS1 NIPBL NIPSNAP3B NISCH NME2 NOTO NPIPA5 NPIPB5 NSD1 NSMCE4A NSRP1 NT5C3B NUDCD2 NUFIP1 NXT1
OGFOD1 OR13C8 OR1E2 OR4N2 OR6B3 OVCA2 P3H1 PAX8 PCNX3 PDCL PDZK1IP1 PEF1 PEX26 PFDN4 PHOSPHO1 PNRC2 POLR1G POM121C POU5F2 PPHLN1 PPME1 PRODH PRP4K PRPF39 PRR35
PSPC1 PTGES3 PTMA PYURF RAB18 RAC3 RAD1 RAD54L RASIP1 RASL10A RBM12 RBM23 RBM27 RBX1 REST RFC1 RNASE13 RNF41 ROPN1L RPL22L1 RPS26 RREB1 RSAD1 RTN3 SAMD4A
SCAF11 SCAF4 SCNM1 SDF2L1 SDHAF1 SEC23B SEC23IP SELENOW SETD5 SGPP1 SH3BGRL3 SLBP SLC16A5 SLC25A19 SLC25A24 SLC25A28 SLC30A7 SLC39A10 SLC4A5 SMCR8 SNAP29 SNRPB2 SOX15 SOX9 SPAG5
SPAG9 SPHK2 ST20 STPG2 STXBP3 SYNPO2L SYT15 SZRD1 TAF13 TAF4 TBC1D22B TBKBP1 TCEA1 TCFL5 TEAD3 TEFM TFAP2E TFPT TIAL1 TIGD1 TIPRL TLCD1 TM9SF4 TMEM107 TMEM167A
TMEM223 TMEM82 TMEM86B TMEM97 TNFRSF8 TOX4 TP53 TPBGL TRAPPC2L TRAPPC6A TRIM10 TRIM49C TRIP12 TRIR TRNP1 TSLIG1 TSSK3 TUBB4B TUSC2 TVP23C TWF1 TXNDC17 UBE2C UBE2Z UCHL5
UNC119 UPF3A USH1G VCPIP1 VDAC1 VPS37C VPS72 VWA8 WASHC4 WDR54 WHAMM WRAP53 XPOT XPR1 YIPF5 YLPM1 YWHAZ ZC3H3 ZC3H7B ZDHHC8 ZGRF1 ZNF174 ZNF205 ZNF593 ZNF629
ZNF75A
